# PMC7746703-42003 2020 1491 MOESM10 ESM.xlsx-Up-regulated Pathways In iBasal-Symbol

Organism: Homo sapiens
Source: Enrichr library Rummagene signatures
Set type: gene sets mined from supplementary tables of open-access papers
Resource: https://rummagene.com/

Labelled up (107):
- CXCL6 (C-X-C motif chemokine ligand 6)
- CD2 (CD2 molecule)
- RUNX3 (RUNX family transcription factor 3)
- SLC22A4 (solute carrier family 22 member 4)
- EMP1 (epithelial membrane protein 1)
- CD3D (CD3 delta subunit of T-cell receptor complex)
- NKG7 (natural killer cell granule protein 7)
- ZBTB32 (zinc finger and BTB domain containing 32)
- PDE4B (phosphodiesterase 4B)
- APOL2 (apolipoprotein L2)
- CCL7 (C-C motif chemokine ligand 7)
- APOL1 (apolipoprotein L1)
- CD3G (CD3 gamma subunit of T-cell receptor complex)
- MARCO (macrophage receptor with collagenous structure)
- BCAT1 (branched chain amino acid transaminase 1)
- COL8A2 (collagen type VIII alpha 2 chain)
- LILRA2 (leukocyte immunoglobulin like receptor A2)
- APOL3 (apolipoprotein L3)
- CCL4L2 (C-C motif chemokine ligand 4 like 2)
- TRAT1 (T cell receptor associated transmembrane adaptor 1)
- CSF2 (colony stimulating factor 2)
- GGT3P (gamma-glutamyltransferase 3 pseudogene)
- MSR1 (macrophage scavenger receptor 1)
- COLEC12 (collectin subfamily member 12)
- MME (membrane metalloendopeptidase)
- DYSF (dysferlin)
- GGTLC3 (gamma-glutamyltransferase light chain family member 3)
- DGKI (diacylglycerol kinase iota)
- MICAL2 (microtubule associated monooxygenase, calponin and LIM domain containing 2)
- PTGIS (prostaglandin I2 synthase)
- FCGR3B (Fc gamma receptor IIIb)
- DOK5 (docking protein 5)
- GZMH (granzyme H)
- CDC25C (cell division cycle 25C)
- FPR1 (formyl peptide receptor 1)
- CSF3R (colony stimulating factor 3 receptor)
- LILRA4 (leukocyte immunoglobulin like receptor A4)
- LRP8 (LDL receptor related protein 8)
- LILRA3 (leukocyte immunoglobulin like receptor A3)
- CD3E (CD3 epsilon subunit of T-cell receptor complex)
- BST2 (bone marrow stromal cell antigen 2)
- PMCH (pro-melanin concentrating hormone)
- CYBB (cytochrome b-245 beta chain)
- ANK1 (ankyrin 1)
- APOL4 (apolipoprotein L4)
- CXCR6 (C-X-C motif chemokine receptor 6)
- BIRC5 (baculoviral IAP repeat containing 5)
- CENPF (centromere protein F)
- LILRA1 (leukocyte immunoglobulin like receptor A1)
- CLEC5A (C-type lectin domain containing 5A)
- HBEGF (heparin binding EGF like growth factor)
- CD28 (CD28 molecule)
- GGT2P (gamma-glutamyltransferase 2, pseudogene)
- CD6 (CD6 molecule)
- PHEX (phosphate regulating endopeptidase X-linked)
- LILRB1 (leukocyte immunoglobulin like receptor B1)
- SYNGR3 (synaptogyrin 3)
- FN1 (fibronectin 1)
- GZMA (granzyme A)
- SGCB (sarcoglycan beta)
- PMCHL1 (pro-melanin concentrating hormone like 1 (pseudogene))
- LILRB2 (leukocyte immunoglobulin like receptor B2)
- APOE (apolipoprotein E)
- CREB5 (cAMP responsive element binding protein 5)
- CRISPLD2 (cysteine rich secretory protein LCCL domain containing 2)
- LILRB5 (leukocyte immunoglobulin like receptor B5)
- KLRC4-KLRK1 (KLRC4-KLRK1 readthrough)
- GZMB (granzyme B)
- HPSE (heparanase)
- LAIR2 (leukocyte associated immunoglobulin like receptor 2)
- LCK (LCK proto-oncogene, Src family tyrosine kinase)
- CTLA4 (cytotoxic T-lymphocyte associated protein 4)
- MS4A4A (membrane spanning 4-domains A4A)
- FCGR3A (Fc gamma receptor IIIa)
- CHI3L1 (chitinase 3 like 1)
- CD84 (CD84 molecule)
- CD163 (CD163 molecule)
- WDHD1 (WD repeat and HMG-box DNA binding protein 1)
- IFNG (interferon gamma)
- KLRK1 (killer cell lectin like receptor K1)
- KLRD1 (killer cell lectin like receptor D1)
- MGAM (maltase-glucoamylase)
- SLC39A14 (solute carrier family 39 member 14)
- MS4A4E (membrane spanning 4-domains A4E)
- CD70 (CD70 molecule)
- G0S2 (G0/G1 switch 2)
- PMCHL2 (pro-melanin concentrating hormone like 2 (pseudogene))
- IL12RB2 (interleukin 12 receptor subunit beta 2)
- GGTLC2 (gamma-glutamyltransferase light chain 2)
- CCL4 (C-C motif chemokine ligand 4)
- ME1 (malic enzyme 1)
- CCL4L1 (C-C motif chemokine ligand 4 like 1)
- NEIL3 (nei like DNA glycosylase 3)
- LAIR1 (leukocyte associated immunoglobulin like receptor 1)
- LILRA6 (leukocyte immunoglobulin like receptor A6)
- CD68 (CD68 molecule)
- LTA (lymphotoxin alpha)
- GGT1 (gamma-glutamyltransferase 1)
- DPP4 (dipeptidyl peptidase 4)
- GGTLC1 (gamma-glutamyltransferase light chain 1)
- SH2D1A (SH2 domain containing 1A)
- LRRN3 (leucine rich repeat neuronal 3)
- CD38 (CD38 molecule)
- CTSK (cathepsin K)
- PRKCQ (protein kinase C theta)
- PCOLCE2 (procollagen C-endopeptidase enhancer 2)
- CXCL5 (C-X-C motif chemokine ligand 5)

Study: PMC7746703
